Organism: Mus musculus
Source: Mouse Genome Informatics, Mammalian Phenotype annotations of single-gene genotypes

Genes whose perturbation gives this phenotype (1):
- Shank3 (SH3 and multiple ankyrin repeat domains 3): Shank3<tm2.1Bux>/Shank3<tm2.1Bux> PMID:30302388; Shank3<tm2.1Bux>/Shank3<+> PMID:30302388

Phenotype: premature suckling reflex loss
cessation of the suckling reflex occurs earlier in development compared to controls
Identifier: MP:0020864
Synonyms: premature rooting reflex loss; premature rooting response loss
Parent terms: is a abnormal suckling reflex
